# Dermoid Cyst

Organism: Homo sapiens
Source: Enrichr library DisGeNET
Set type: genes associated with a disease
Resource: https://www.disgenet.org

Genes (16):
- PTCH1 (patched 1)
- IFNA2 (interferon alpha 2)
- VANGL1 (VANGL planar cell polarity protein 1)
- TP53 (tumor protein p53)
- IFNA17 (interferon alpha 17)
- PITX2 (paired like homeodomain 2)
- SHH (sonic hedgehog signaling molecule)
- PPP1R2C (PPP1R2 family member C)
- IFNA13 (interferon alpha 13)
- EGFR (epidermal growth factor receptor)
- KRAS (KRas proto-oncogene, GTPase)
- MSX2 (msh homeobox 2)
- IFN1@ (interferon, type 1, cluster)
- IFNA1 (interferon alpha 1)
- ERV3-1 (endogenous retrovirus group 3 member 1, envelope)
- KRT10 (keratin 10)
